Organism: Homo sapiens
Source: Harmonizome dataset DISEASES Text-mining Gene-Disease Association Evidence Scores
Set type: disease
Association: gene-disease associations from automated text-mining of biomedical literature
Measurement: association by text-mining

Genes (413):
ABL1, BCR, EVPL, CD34, CRKL, IFNA1, SLC22A1, JAK2, SRC, FLT3, PDGFRA, CD33, IL3, LYN, ARHGEF1, NUP98, FIP1L1, ABCB1, IRF8, CSF2, CD38, ETV6, ABCG2, HLA-C, BCL2L1,
PRAME, PDGFRB, CD7, WT1, SETBP1, HOXA9, ABL2, HLA-A, HOXD9, ELN, GRB2, ITGB3, CASP3, BCL2L11, TP53, FGFR1, IFNA2, HCK, MSI2, AKT1, GAB2, CD19, ANXA5, THOC5, AHI1,
CD83, ASPNAT, CD4, KIR2DL1, KIT, RUNX1, CD86, ALPG, ALPP, ALPL, CSF3, MPO, IL1RAP, GATA2, PRDM12, BAX, CCN3, BACH2, IKZF1, MYO1G, NCAM1, FUT4, CD80, BIRC5, KITLG,
MTOR, IGLC1, PRTN3, CRK, IL2, BECN1, HSP90AA1, RNF217, RARA, CDKN2A, P2RX5, ZBTB16, XIAP, GAS2, CSF3R, SMO, PTPA, NPAT, TNFSF10, BMI1, KLHDC1, ITGAM, CCL3, SPHK1, STAT5A,
GSTT4, GSTT1, ALOX5, ABCC1, PI4K2B, DNTT, FER, MECOM, CASP8, JAK1, HRAS, HOXB4, PTPN11, IFNA21, CRY2, LYZ, ASXL1, POLL, IFNA17, TRBV19, MYH11, STAT5B, TET2, PML, PGM1,
AURKB, SPI1, ELANE, LCK, RHBDD1, PPP1R8, KIR2DL3, EPHB4, CERS1, RHBDL2, CCND1, GSTM1, CRY1, AGO2, ALK, KPNA6, CSF1R, PRRX1, SRSF11, TLX1, SLCO1A2, CD44, CIAPIN1, RARS1, RIN1,
CBL, SLCO1B3, CYP3A4, ZMYM3, CHL1, MYB, CEBPE, ADA, MAP3K20, IGLC3, PKMYT1, BCL2, MYEOV, TNF, CCNB1, CEBPZ, RMND1, RNF213, ATG5, HSPA4, ITGA2B, EIF3A, GAPDH, EML1, LHX2,
DNAJC2, CAPRIN2, DOCK9, STAT3, MPL, THPO, CASP9, HDAC9, TRIB2, PCBP2, RCSD1, THY1, GFI1B, HPGDS, ESPL1, PAX5, RYK, SMARCD2, FN1, KRAS, B2M, MIR212, TERT, ODF4, ZBTB2,
NRAS, OSBP2, CD40, CUEDC2, LRPPRC, DDX43, MIR17, ATG16L2, PTPN13, PTEN, MYC, UVRAG, RHBDD2, MAGOHB, PDGFB, HOXA4, TGFB1, H3-7, EZH2, CR1, CCR7, H3-3A, H3-3B, TCN1, CD68,
NUMB, ATF5, PSIP1, KIR2DL2, JUN, MIR130B, RAPGEF1, ZMYM4, TFRC, HOXD13, TEX101, ERBB2, WSB1, EIF5, BTK, CXCL12, DDX47, BIRC8, CEACAM6, SLC22A17, RPA3, STAT1, ATG7, PTK2B, CILK1,
TNFSF18, SESN3, EGF, LTC4S, CD177, CASP4, SLC5A7, HEMGN, IL4, HDC, CDK2, HOXA11, NPM1, FES, ICAM1, SLC26A11, SKP2, SETMAR, EPO, MATK, MIR10A, NUDCD1, EPHA5, LTF, TRIB1,
PPM1E, NAT8, FASLG, CD5, AFF4, HOOK1, PPP2R5E, PI3, FGFR1OP2, DIABLO, GUSB, PCNA, PER3, AKAP12, HLA-DRB4, NAAA, PTPN3, RPS27A, UEVLD, SIRPA, MGST2, UBASH3B, NOTCH1, SOCS2, KLRK1,
HOXC11, SPN, CDK1, ZBTB48, CDH15, MDM2, CDKN1A, CD101, GMPS, EML4, EPHA2, PTPRD, DEK, HLA-B, CALCA, MEIS1, BAGE2, HMOX1, CDX4, ACTL6A, ITGA2, GRAP, PIDD1, POLDIP3, RPN1,
ABCC3, CIP2A, CD58, TCF3, PASD1, NME1-NME2, BANF1, EPHA3, RGS3, APAF1, SMARCC2, GSTA3, DNAJA1, GSTA2, HOXA5, GSTA4, HOXA6, NUP214, EBF2, HDGF, FGF2, RNF38, RBBP4, GSTA1, EPHA7,
MIR19A, CDH13, GYPC, SMARCA2, PER2, ATG4B, TOM1, PAX2, PIK3C3, AK1, THBS3, CDC42, PPP2R5C, DUSP12, VEGFA, HNRNPK, SFN, BIRC3, KCNK5, IRF2, IBTK, PCNT, MYCBP, TRIP11, NUMA1,
JAK3, PLCD1, SARNP, EPHA1, LEPR, MTHFR, HDAC6, CENPV, G6PD, IRF1, UCHL5, ARHGAP45, GP1BA, LEF1, B3GAT1, PROM1, PIGY, PTP4A3, WDR35, KIR3DL1, GCOM1, PRDM16, ARHGAP26, DAPK2, ITK,
CHURC1, SSBP1, MAPK9, ORM2, FYN, SELL, CD52, PTPN12, NME2, CDK4, HP, AXIN1, TOB1

Gene set: chronic myeloid leukemia
A myeloid leukemia that is characterized by over production of white blood cells. (Human Disease Ontology, DOID_8552)
